Organism: Danio rerio
Source: FishEnrichr library Phenotype GeneRIF Predicted zscore
Set type: genes predicted for the term from their co-expression with genes already linked to it

Genes (101):
- nusap1 (nucleolar and spindle associated protein 1)
- hcfc1a (host cell factor C1a)
- nipblb (NIPBL cohesin loading factor b)
- nr2e1 (nuclear receptor subfamily 2, group E, member 1)
- pgr (progesterone receptor)
- piwil1 (piwi-like RNA-mediated gene silencing 1)
- kif11 (kinesin family member 11)
- cdk2 (cyclin dependent kinase 2)
- selenoh (selenoprotein H)
- ahi1 (Abelson helper integration site 1)
- asb11 (ankyrin repeat and SOCS box containing 11)
- dmrt1 (doublesex and mab-3 related transcription factor 1)
- rac1a (Rac family small GTPase 1a)
- ezh2 (enhancer of zeste 2 polycomb repressive complex 2 subunit)
- elavl1a (ELAV like RNA binding protein 1a)
- slc2a10 (solute carrier family 2 member 10)
- cfap298 (cilia and flagella associated protein 298)
- unga (uracil DNA glycosylase a)
- oc90 (otoconin 90)
- hdac1 (histone deacetylase 1)
- irag2 (inositol 1,4,5-triphosphate receptor associated 2)
- elavl2 (ELAV like RNA binding protein 2)
- pnn (pinin, desmosome associated protein)
- cyp11a1.1 (cytochrome P450 family 11 subfamily A member 1, tandem duplicate 1)
- ttll3 (tubulin tyrosine ligase-like family, member 3)
- dtl (denticleless E3 ubiquitin protein ligase adapter)
- apela (apelin receptor early endogenous ligand)
- ssrp1a (structure specific recognition protein 1a)
- dkc1 (dyskerin pseudouridine synthase 1)
- sox3 (SRY-box transcription factor 3)
- pou5f3 (POU domain, class 5, transcription factor 3)
- tp53 (tumor protein p53)
- cdkl1 (cyclin dependent kinase like 1 (CDC2 related kinase))
- ror2 (receptor tyrosine kinase-like orphan receptor 2)
- cxcr4a (C-X-C motif chemokine receptor 4a)
- ttk (ttk protein kinase)
- odad3 (outer dynein arm docking complex subunit 3)
- snai1a (snail family zinc finger 1a)
- esco2 (establishment of sister chromatid cohesion N-acetyltransferase 2)
- tdgf1 (teratocarcinoma-derived growth factor 1)
- sae1 (SUMO1 activating enzyme subunit 1)
- tmem67 (transmembrane protein 67)
- ruvbl2 (RuvB-like AAA ATPase 2)
- brd2a (bromodomain containing 2a)
- ccnd1 (cyclin D1)
- drc4 (dynein regulatory complex subunit 4)
- ehd1b (EH domain containing 1b)
- sox11b (SRY-box transcription factor 11b)
- slc43a1a (solute carrier family 43 member 1a)
- lfng (LFNG O-fucosylpeptide 3-beta-N-acetylglucosaminyltransferase)
- cfap53 (cilia and flagella associated protein 53)
- vox (ventral homeobox)
- nppb (natriuretic peptide B)
- map9 (microtubule-associated protein 9)
- aldh1a2 (aldehyde dehydrogenase 1 family, member A2)
- dld (deltaD)
- cdc6 (cell division cycle 6 homolog (S. cerevisiae))
- fbl (fibrillarin rRNA 2'-O-methyltransferase)
- ofd1 (OFD1 centriole and centriolar satellite protein)
- id1 (inhibitor of DNA binding 1, HLH protein)
- her7 (hairy and enhancer of split related-7)
- itga5 (integrin subunit alpha 5)
- snu13b (SNU13 homolog, small nuclear ribonucleoprotein b (U4/U6.U5))
- ncaph (non-SMC condensin I complex, subunit H)
- smyd5 (SMYD family member 5)
- vrtn (vertebrae development associated)
- racgap1 (Rac GTPase activating protein 1)
- ift56 (intraflagellar transport 56)
- smo (smoothened, frizzled class receptor)
- tnnt2a (troponin T type 2a (cardiac))
- kif17 (kinesin family member 17)
- ddx39ab (DExD-box helicase 39Ab)
- elovl7b (ELOVL fatty acid elongase 7b)
- ctcf (CCCTC-binding factor (zinc finger protein))
- aspm (assembly factor for spindle microtubules)
- hspb11 (heat shock protein, alpha-crystallin-related, b11)
- klf17 (KLF transcription factor 17)
- cdt1 (chromatin licensing and DNA replication factor 1)
- fzd7b (frizzled class receptor 7b)
- cetn4 (centrin 4)
- sycp1 (synaptonemal complex protein 1)
- stk36 (serine/threonine kinase 36 (fused homolog, Drosophila))
- etv4 (ETS variant transcription factor 4)
- ruvbl1 (RuvB-like AAA ATPase 1)
- tbx16 (T-box transcription factor 16)
- smad5 (SMAD family member 5)
- her2 (hairy-related 2)
- ddx27 (DEAD-box helicase 27)
- prim1 (DNA primase subunit 1)
- daw1 (dynein assembly factor with WD repeats 1)
- gsdf (gonadal somatic cell derived factor)
- ncln (nicalin)
- cnot8 (CCR4-NOT transcription complex, subunit 8)
- dvl2 (dishevelled segment polarity protein 2)
- cep72 (centrosomal protein 72)
- cdc25b (cell division cycle 25B)
- hmmr (hyaluronan mediated motility receptor)
- rbmx (RNA binding motif protein X-linked)
- aurka (aurora kinase A)
- smarca4a (SWI/SNF related BAF chromatin remodeling complex subunit ATPase 4a)
- dnaaf4 (dynein axonemal assembly factor 4)

Set: Kupffer's vesicle
